Organism: Homo sapiens
Source: Harmonizome dataset HMDB Metabolites of Enzymes
Set type: metabolite
Association: protein-metabolite associations by manual literature curation
Measurement: association by literature curation

Genes (34):
PNLIPRP2, SLC27A1, LIPF, PNLIPRP1, DGAT1, APOC3, MTTP, PNLIP, LIPG, CPT1A, PNPLA3, APOB, CD36, APOA1, APOA5, MOGAT2, DGAT2, LIPA, PLB1, LIPE, APOE, CPT1B, CEL, PNPLA4, APOA4,
MGLL, CPT2, LIPC, CETP, CES1, LPL, P4HB, MOGAT3, MOGAT1

Gene set: TG(18:2(9Z,12Z)/18:3(6Z,9Z,12Z)/22:2(13Z,16Z))
Link: http://www.hmdb.ca/metabolites/HMDB52641
